Organism: Canis lupus familiaris
Source: Gene Ontology annotations
Aspect: molecular function
Evidence codes: IEA electronic annotation

Genes annotated directly (1):
- SLC32A1 (solute carrier family 32 member 1): enables, IEA

GO term: gamma-aminobutyric acid:proton antiporter activity
Enables the transfer of a solute or solutes from one side of a membrane to the other according to the reaction: 4-aminobutanoate(out) + H+(in) = 4-aminobutanoate(in) + H+(out).
Identifier: GO:0140800
Parent terms: is a proton transmembrane transporter activity; is a gamma-aminobutyric acid transmembrane transporter activity; is a secondary active monocarboxylate transmembrane transporter activity; is a amino acid:monoatomic cation antiporter activity
